Organism: Drosophila melanogaster
Source: Alliance of Genome Resources disease annotations
Evidence codes: IEA electronic annotation

Associated genes (70):
- Akr1B (Aldo-keto reductase 1B): implicated via orthology, IEA based on AKR1B1 (Hsa), Akr1b1 (Rno); IEA based on AKR1B1 (Hsa)
- Alr (Augmenter of liver regeneration): implicated via orthology, IEA based on GFER (Hsa)
- Arl2 (ADP ribosylation factor-like 2): implicated via orthology, IEA based on ARL2 (Hsa)
- Cat (Catalase): marker via orthology, IEA based on CAT (Hsa), Cat (Rno)
- CatB (Catalase B): marker via orthology, IEA based on CAT (Hsa), Cat (Rno)
- Ccs (Copper chaperone for superoxide dismutase): implicated via orthology, IEA based on CCS1 (Sce)
- CG13133 (uncharacterized protein): marker via orthology, IEA based on Cryaa (Rno), Cryab (Rno) | implicated via orthology, IEA based on Cryaa (Rno), cryaa (Dre), cryaba (Dre), cryabb (Dre)
- CG14073 (uncharacterized protein): implicated via orthology, IEA based on BCOR (Hsa)
- CG4461 (uncharacterized protein): implicated via orthology, IEA based on Cryaa (Rno) | marker via orthology, IEA based on Cryaa (Rno), Cryab (Rno)
- CG5065 (uncharacterized protein): implicated via orthology, IEA based on FAR1 (Hsa)
- CG5828 (uncharacterized protein): implicated via orthology, IEA based on PANK4 (Hsa), Pank4 (Mmu)
- CG7140 (uncharacterized protein): implicated via orthology, IEA based on G6pd (Rno)
- CG7560 (uncharacterized protein): implicated via orthology, IEA based on MTHFR (Hsa)
- CG7882 (uncharacterized protein): marker via orthology, IEA based on Slc2a3 (Rno)
- CG9706 (uncharacterized protein): implicated via orthology, IEA based on SLC33A1 (Hsa)
- cnc (cap-n-collar): implicated via orthology, IEA based on NFE2L2 (Hsa)
- Cth (Cystathionine gamma-lyase): implicated via orthology, IEA based on Cth (Rno)
- dap (dacapo): implicated via orthology, IEA based on Cdkn1b (Rno)
- Dcp-1 (Death caspase-1): marker via orthology, IEA based on Casp3 (Rno)
- Decay (Death executioner caspase related to Apopain/Yama): marker via orthology, IEA based on Casp3 (Rno)
- DNaseII (Deoxyribonuclease II): implicated via orthology, IEA based on Dnase2b (Mmu)
- Drice (Death related ICE-like caspase): marker via orthology, IEA based on Casp3 (Rno)
- Drip (drip): implicated via orthology, IEA based on MIP (Hsa)
- Dsor1 (Downstream of raf1): implicated via orthology, IEA based on Map2k1 (Rno)
- Eglp1 (Entomoglyceroporin 1): implicated via orthology, IEA based on MIP (Hsa)
- Eglp2 (Entomoglyceroporin 2): implicated via orthology, IEA based on MIP (Hsa)
- Eglp4 (Entomoglyceroporin 4): implicated via orthology, IEA based on MIP (Hsa)
- fab1 (fab1 kinase): implicated via orthology, IEA based on pikfyve (Dre)
- FarO (Fatty acyl-CoA reductase in oenocytes): implicated via orthology, IEA based on FAR1 (Hsa)
- Fcp1 (TFIIF-interacting CTD phosphatase): implicated via orthology, IEA based on CTDP1 (Hsa)
- Galt (Galactose-1-phosphate uridylyltransferase): implicated via orthology, IEA based on Galt (Rno); IEA based on GALT (Hsa)
- Gclc (Glutamate-cysteine ligase catalytic subunit): implicated via orthology, IEA based on Gclc (Mmu)
- Glut1 (Glucose transporter 1): marker via orthology, IEA based on Slc2a3 (Rno)
- GstT1 (Glutathione S transferase T1): implicated via orthology, IEA based on GSTT1 (Hsa)
- GstT2 (Glutathione S transferase T2): implicated via orthology, IEA based on GSTT1 (Hsa)
- GstT3 (Glutathione S transferase T3): implicated via orthology, IEA based on GSTT1 (Hsa)
- GstT4 (Glutathione S transferase T4): implicated via orthology, IEA based on GSTT1 (Hsa)
- Hsf (Heat shock factor): implicated via orthology, IEA based on HSF4 (Hsa), hsf4 (Dre)
- Hsp22 (Heat shock protein 22): marker via orthology, IEA based on Cryaa (Rno), Cryab (Rno) | implicated via orthology, IEA based on Cryaa (Rno), cryaa (Dre), cryaba (Dre), cryabb (Dre)
- Hsp23 (Heat shock protein 23): marker via orthology, IEA based on Cryaa (Rno), Cryab (Rno) | implicated via orthology, IEA based on Cryaa (Rno)
- Hsp26 (Heat shock protein 26): marker via orthology, IEA based on Cryaa (Rno), Cryab (Rno) | implicated via orthology, IEA based on Cryaa (Rno), cryaa (Dre), cryaba (Dre), cryabb (Dre)
- Hsp67Ba (Heat shock gene 67Ba): marker via orthology, IEA based on Cryaa (Rno), Cryab (Rno) | implicated via orthology, IEA based on Cryaa (Rno), cryaa (Dre), cryaba (Dre), cryabb (Dre)
- Hsp67Bc (Heat shock gene 67Bc): implicated via orthology, IEA based on Cryaa (Rno), cryaa (Dre), cryaba (Dre), cryabb (Dre) | marker via orthology, IEA based on Cryaa (Rno), Cryab (Rno)
- IntS1 (Integrator 1): implicated via orthology, IEA based on ints1 (Dre)
- Kul (Kuzbanian-like): marker via orthology, IEA based on Adam10 (Rno)
- kuz (kuzbanian): marker via orthology, IEA based on Adam10 (Rno)
- l(2)efl (lethal (2) essential for life): implicated via orthology, IEA based on Cryaa (Rno), cryaa (Dre), cryaba (Dre), cryabb (Dre) | marker via orthology, IEA based on Cryaa (Rno), Cryab (Rno)
- MED27 (Mediator complex subunit 27): implicated via orthology, IEA based on MED27 (Hsa)
- MSBP (membrane steroid binding protein): implicated via orthology, IEA based on pgrmc1 (Dre)
- Nop10 (Nop10 ribonucleoprotein): implicated via orthology, IEA based on NOP10 (Hsa)
- Nop60B (Nucleolar protein at 60B): implicated via orthology, IEA based on DKC1 (Hsa)
- Ogg1 (8-oxoguanine DNA glycosylase): implicated via orthology, IEA based on OGG1 (Hsa)
- oxt (peptide O-xylosyltransferase): implicated via orthology, IEA based on XYLT2 (Hsa)
- P5CS (Delta[1]-pyrroline-5-carboxylate synthase): implicated via orthology, IEA based on ALDH18A1 (Hsa)
- Pi3K68D (Phosphatidylinositol 3-kinase 68D): implicated via orthology, IEA based on PIK3C2A (Hsa), pik3c2a (Dre)
- Ptx1 (Ptx1): implicated via orthology, IEA based on PITX3 (Hsa)
- ry (rosy): marker via orthology, IEA based on Xdh (Rno)
- Slc45-1 (Solute carrier family 45 member 1): implicated via orthology, IEA based on slc45a2 (Dre)
- Sod1 (Superoxide dismutase 1): implicated via orthology, IEA based on SOD1 (Hsa)
- Sod3 (Superoxide dismutase 3): implicated via orthology, IEA based on SOD1 (Hsa)
- Sodh1 (Sorbitol dehydrogenase 1): implicated via orthology, IEA based on Sord (Mmu)
- Sodh2 (Sorbitol dehydrogenase 2): implicated via orthology, IEA based on Sord (Mmu)
- Spt7 (Spt7): implicated via orthology, IEA based on SUPT7L (Hsa)
- sut2 (sugar transporter 2): marker via orthology, IEA based on Slc2a3 (Rno)
- tj (traffic jam): implicated via orthology, IEA based on MAF (Hsa)
- toy (twin of eyeless): implicated via orthology, IEA based on PAX6 (Hsa), Pax6 (Mmu)
- Trpm (Transient receptor potential cation channel, subfamily M): implicated via orthology, IEA based on TRPM3 (Hsa), Trpm3 (Mmu)
- Vps13B (Vacuolar protein sorting 13B): implicated via orthology, IEA based on Vps13b (Mmu)
- wfs1 (wolfram syndrome 1): implicated via orthology, IEA based on Wfs1 (Rno)
- Zw (Zwischenferment): implicated via orthology, IEA based on G6pd (Rno)

Further genes annotated to more specific terms (36):
- Ant2 (Adenine nucleotide translocase 2)
- CG13601 (uncharacterized protein)
- CG14270 (uncharacterized protein)
- CG15111 (uncharacterized protein)
- CG17883 (uncharacterized protein)
- CG3662 (uncharacterized protein)
- CG43998 (uncharacterized protein)
- CG43999 (uncharacterized protein)
- CG6805 (uncharacterized protein)
- CG7840 (uncharacterized protein)
- CG9784 (uncharacterized protein)
- Epg5 (ectopic P-granules autophagy protein 5)
- Eph (Eph receptor tyrosine kinase)
- Ercc1 (Ercc1)
- Fer3HCH (Ferritin 3 heavy chain homologue)
- Glos (Gaulos)
- GLS (Glutaminase)
- gukh (GUK-holder)
- Hsc70-1 (Heat shock protein 70 cognate 1)
- Hyccin (hyccin)
- MAN1 (MAN1)
- Mct1 (Monocarboxylate transporter 1)
- Mulk (Multi-substrate lipid kinase)
- Rab18 (Rab18)
- Rab3-GAP (Rab3 GTPase activating protein)
- Rab3GAP1 (RAB3 GTPase activating protein subunit 1)
- sesB (stress-sensitive B)
- shrb (shrub)
- sif (still life)
- Sil1 (Sil1 nucleotide exchange factor)
- Sirt1 (Sirtuin 1)
- tapas (tapas)
- tefu (telomere fusion)
- unc-45 (uncoordinated 45)
- Xpd (Xeroderma pigmentosum D)
- XRCC1 (XRCC1)

Disease: cataract
A lens disease characterized by clouding of the lens inside the eye which leads to a decrease in vision.
Identifier: DOID:83
Synonyms: cataracts; Lens Opacification; lens opacities; lens opacity; membranous cataract; membranous cataracts
Parent terms: is a monogenic disease; is a lens disease
Child terms with annotated genes: Kahrizi syndrome (1); Warburg micro syndrome (4); Vici syndrome (1); Nance-Horan syndrome (1); hypomyelinating leukodystrophy 5 (1); CASGID syndrome (1); ITM2B-related cerebral amyloid angiopathy 2 (1); neurodevelopmental disorder with cataracts, poor growth, and dysmorphic facies (1); cataract 47 (1); cataract 48 (1); foveal hypoplasia 1 (1); aniridia 1 (1); adult-onset myofibrillar myopathy 2A (8); Sengers syndrome (4); PHARC syndrome (1); Marinesco-Sjogren syndrome (1); congenital muscular dystrophy with cataracts and intellectual disability (2); cerebrooculofacioskeletal syndrome 2 (1); cerebrooculofacioskeletal syndrome 4 (1); neurodevelopmental disorder with microcephaly, cataracts, and renal abnormalities (1); cataract 6 multiple types (1); cataract 27 (1); cataract 41 (1); cataract 46 juvenile-onset (1); cataract 38 (1); cataract 36 (1); cataract 11 multiple types (1); cataract 16 multiple types (8); cataract 15 multiple types (4); cataract 5 multiple types (1); cataract 21 multiple types (1); cataract 43 (1); cataract 31 multiple types (1); cataract 9 multiple types (9); cataract 40 (1); hereditary spastic paraplegia 9A (1); hyperferritinemia-cataract syndrome (1); optic atrophy 3 (3); Ayme-Gripp syndrome (1); syndromic microphthalmia 2 (1); Martsolf Syndrome (1); senile cataract (13)
